Structure: cystic duct
Species: Danio rerio
Database: Alliance of Genome Resources curated wild-type expression
Description: Duct that connects the gall bladder and the common bile duct.
Identifier: ZFA:0005166
Parent terms: is a digestive system duct; part of liver and biliary system
Aspect: zebrafish anatomy

Genes expressed here (1):
- hhex (hematopoietically expressed homeobox): (Larval:Protruding-mouth, RNA in situ) PMID:31697936
